# NADPH regeneration

Organism: Pseudomonas aeruginosa PAO1
Source: Gene Ontology annotations
Aspect: biological process
Evidence codes: IBA biological aspect of ancestor

A metabolic process that replenishes the cellular or compartmental pool of NADPH by transfer of reducing equivalents from a donor substrate to NADP+, independent of the route or compartment involved.

Genes annotated directly (2):
- pntAA (NAD(P) transhydrogenase subunit alpha): involved in, IBA
- pntB (pyridine nucleotide transhydrogenase subunit beta): involved in, IBA

Further genes annotated to more specific terms (8):
PA5439, pgl, ppgL, rpe, rpiA, tal, tktA, zwf

Identifier: GO:0006740
Synonyms: NADP (reduced) regeneration; NADPH replenishment; reduced NADP regeneration; reduced nicotinamide adenine dinucleotide phosphate regeneration
Parent terms: is a generation of precursor metabolites and energy; is a NADP+ metabolic process
Child terms with annotated genes: pentose-phosphate shunt (8); pentose-phosphate shunt, oxidative branch (2)
